# nitric oxide dioxygenase [NAD(P)H] activity

Organism: Aspergillus nidulans FGSC A4
Source: Gene Ontology annotations
Aspect: molecular function
Evidence codes: IBA biological aspect of ancestor; IEA electronic annotation

Catalysis of the reaction: 2 NO + 2 O2 + NAD(P)H + H+ = 2 nitrate + NAD(P)+.

Genes annotated directly (2):
- ANIA_03522 (flavohemoglobin fhbB): enables, IBA; IEA
- fhpA (flavohemoprotein): enables, IBA; IEA

Identifier: GO:0008941
Parent terms: is a oxidoreductase activity, acting on paired donors, with incorporation or reduction of molecular oxygen, NAD(P)H as one donor, and incorporation of two atoms of oxygen into one donor
